GO term: mitochondrion migration along actin filament
Species: Rattus norvegicus
Database: Gene Ontology annotations
Description: The directed movement of a mitochondrion along a microfilament, mediated by motor proteins.
Identifier: GO:0034642
Synonyms: mitochondrial migration along actin filament; mitochondrial migration along microfilament; mitochondrial migration, actin-mediated; mitochondrion migration along microfilament; mitochondrion transport along actin filament
Parent terms: is a actin filament-based movement; is a establishment of mitochondrion localization; is a actin filament-based transport
Aspect: biological process
Evidence codes: ISO sequence orthology

Genes annotated directly (1):
- Myo19 (myosin XIX): acts upstream of or within, ISO
